Relations of Homo sapiens KNL1 in curated interaction databases, through Pathway Commons

KNL1 interacts with ADGRE5 (IntAct/BioGRID) [PMID 26496610]; AR (IntAct/BioGRID) [PMID 33640491]; ATG16L1 (BioGRID) [PMID 37689310]; B2M (IntAct) [PMID 28169297]; BAD (IntAct/BioGRID) [PMID 31980649]; BAG2 (BioGRID) [PMID 33961781]; BMI1 (IntAct) [PMID 34316702]; BRCA1 (IntAct/BioGRID) [PMID 29656893]; BSPRY (BioGRID) [PMID 33961781]; BUB1 (IntAct/DIP/BioGRID) [PMID 17981135, 19141287, 20220147, 20360068, 21199919, 22660415 and 5 more]; BUB1B (IntAct/DIP/BioGRID) [PMID 17981135, 20220147, 21199919, 22000412, 25852190]; BUB3 (IntAct/DIP/BioGRID) [PMID 22000412, 28514442, 33961781]; CBX3 (BioGRID) [PMID 34079125]; CBX6 (IntAct) [PMID 21282530]; CDC20 (DIP/BioGRID) [PMID 22000412, 26811472]; CDC5L (IntAct/BioGRID) [PMID 20467437]; CENPO (BioGRID) [PMID 16622420]; CEP120 (IntAct/BioGRID) [PMID 26638075]; CFAP184 (BioGRID) [PMID 33961781]; CHAF1B (BioGRID) [PMID 33961781]; CIAO1 (BioGRID) [PMID 37689310]; COL4A5 (IntAct/BioGRID) [PMID 26496610]; COP1 (BioGRID) [PMID 37689310]; CRYBB3 (BioGRID) [PMID 33961781]; DCAF12 (BioGRID) [PMID 37689310].
KNL1 interacts with DCAF4 (BioGRID) [PMID 37689310]; DET1 (BioGRID) [PMID 37689310]; DNAJC7 (BioGRID) [PMID 35271311]; DSN1 (IntAct/BioGRID) [PMID 15502821, 23334297, 24981860, 26186194, 26496610, 27705803 and 2 more]; DUSP16 (BioGRID) [PMID 33961781]; DYNLT1 (BioGRID) [PMID 26638075]; EGLN3 (IntAct/BioGRID) [PMID 26972000]; ETFB (IntAct/BioGRID) [PMID 28514442, 33961781]; FBXO38 (BioGRID) [PMID 30804394]; FBXW11 (BioGRID) [PMID 25515538]; FHL2 (BioGRID) [PMID 33961781]; GAPDH (IntAct/BioGRID) [PMID 26496610]; GNB2 (BioGRID) [PMID 37689310]; GOLGA6L2 (BioGRID) [PMID 33961781]; GPRC6A (BioGRID) [PMID 26496610]; HDAC1 (BioGRID) [PMID 34709266]; HIPK2 (BioGRID) [PMID 36736316]; HNF4A (BIND) [PMID 14988562]; HSPA1A (BioGRID) [PMID 32687490, 33961781]; HSPA1B (BioGRID) [PMID 32687490, 33961781]; HSPA4 (BioGRID) [PMID 35271311]; HSPA7 (BioGRID) [PMID 32687490, 33961781]; HSPB8 (BioGRID) [PMID 33961781]; KATNAL2 (IntAct) [PMID 26929214]; KATNB1 (IntAct) [PMID 26929214].
KNL1 interacts with KDM1A (BioGRID) [PMID 34709266]; KIF18A (IntAct/BioGRID) [PMID 26496610]; KRT78 (BioGRID) [PMID 33961781]; LSM2 (BioGRID) [PMID 29395067]; MAD2L1 (DIP) [PMID 22000412]; MDC1 (IntAct/BioGRID) [PMID 29656893]; MIS12 (IntAct/BioGRID) [PMID 15371340, 15502821, 20360068, 21199919, 23334297, 24981860 and 2 more]; MLF1 (IntAct/BioGRID) [PMID 26186194, 28514442, 33961781]; MYC (BioGRID) [PMID 30415952, 36424410]; NAA11 (BioGRID) [PMID 33961781]; NAA40 (BioGRID) [PMID 33916271]; NCAPH2 (IntAct/BioGRID) [PMID 28514442, 33961781]; NDC80 (IntAct/BioGRID) [PMID 21199919, 26496610, 33961781, 34079125]; NLE1 (BioGRID) [PMID 37689310]; NPAS1 (BioGRID) [PMID 33961781]; NR3C1 (BioGRID) [PMID 31182584]; NSL1 (IntAct/BioGRID) [PMID 20231385, 21199919, 23334297, 24981860, 26186194, 26496610 and 2 more]; NUF2 (IntAct/BioGRID) [PMID 26496610, 33961781, 35271311]; NUP43 (BioGRID) [PMID 37689310]; ONECUT1 (BIND) [PMID 14988562]; PDIA3 (IntAct/BioGRID) [PMID 30021884]; PHF21A (BioGRID) [PMID 34709266]; PHLPP1 (BioGRID) [PMID 33397691]; PMF1 (IntAct/BioGRID) [PMID 26496610, 28514442, 33961781]; PML (IntAct/BioGRID) [PMID 26496610].
KNL1 interacts with POLH (IntAct/BioGRID) [PMID 26496610]; PPARD (BioGRID) [PMID 33961781]; PPP1CA (IntAct/BioGRID) [PMID 15231748, 19389623, 26186194, 27880917, 28514442, 33961781]; PPP1CC (IntAct/BioGRID) [PMID 20231380, 26186194, 27880917, 28514442, 30344098, 33961781]; PRELID2 (BioGRID) [PMID 33961781]; PSMD14 (BioGRID) [PMID 30745168]; PURG (BioGRID) [PMID 24981860]; RBBP7 (BioGRID) [PMID 37689310]; RC3H2 (BioGRID) [PMID 30209976]; RCOR1 (BioGRID) [PMID 34709266]; RFXANK (BioGRID) [PMID 33961781]; S100P (BioGRID) [PMID 33961781]; SNAPC4 (BioGRID) [PMID 33961781]; SNRNP40 (BioGRID) [PMID 37689310]; SOCS2 (BioGRID) [PMID 28883622]; SOHLH1 (BioGRID) [PMID 33961781]; SOX2 (IntAct/BioGRID) [PMID 23667531]; SP110 (BioGRID) [PMID 31753913]; SPC24 (IntAct/BioGRID) [PMID 23334297, 24981860, 26186194, 26496610, 28514442, 33961781]; SPC25 (IntAct/BioGRID) [PMID 23334297, 26186194, 26496610, 28514442, 33961781]; TCTE1 (IntAct) [PMID 26638075]; TERF2IP (BioGRID) [PMID 34079125]; TIPARP (BioGRID) [PMID 35439318]; TLE3 (BioGRID) [PMID 37689310]; TMCO1 (IntAct/BioGRID) [PMID 30021884].
KNL1 interacts with TTK (IntAct/DIP/BioGRID) [PMID 22660415]; UBXN6 (BioGRID) [PMID 33961781]; VCL (BioGRID) [PMID 34079125]; VIRMA (BioGRID) [PMID 29507755]; VPS28 (IntAct/BioGRID) [PMID 28514442]; WDTC1 (BioGRID) [PMID 37689310]; ZWINT (IntAct/BioGRID) [PMID 15824131, 17981135, 20360068, 21199919, 24981860, 26186194 and 3 more].
KNL1 is in a complex with MIS12 (CORUM) [PMID 15824131]; NDC80 (CORUM) [PMID 15824131]; SPC24 (CORUM) [PMID 15824131]; ZWINT (IntAct/CORUM) [PMID 14681455, 15824131, 21633384, 23418356].